Organism: Danio rerio
Source: Gene Ontology annotations
Aspect: molecular function
Evidence codes: IBA biological aspect of ancestor

Genes annotated directly: enables, IBA (4):
- recql4 (RecQ helicase-like 4)
- smarcal1 (SWI/SNF related, matrix associated, actin dependent regulator of chromatin, subfamily a-like 1)
- recql (RecQ helicase-like)
- blm (BLM RecQ like helicase)

GO term: four-way junction helicase activity
Unwinding a DNA helix of DNA containing four-way junctions, including Holliday junctions, driven by ATP hydrolysis.
Identifier: GO:0009378
Synonyms: ATP-dependent four-way junction DNA helicase activity; ATP-dependent four-way junction helicase activity
Parent terms: is a DNA helicase activity
